Transcription factor: NFATC1 (nuclear factor of activated T cells 1)
Species: Homo sapiens
Database: DoRothEA
Confidence scale: A (highest, curated) to E (lowest, predicted from motifs or co-expression)

Confidence C, positive mode of regulation (35):
- ACTB (actin beta)
- CARS2 (cysteinyl-tRNA synthetase 2, mitochondrial)
- CFLAR (CASP8 and FADD like apoptosis regulator)
- CHD2 (chromodomain helicase DNA binding protein 2)
- CPNE1 (copine 1)
- CREB5 (cAMP responsive element binding protein 5)
- DST (dystonin)
- EGR3 (early growth response 3)
- FYN (FYN proto-oncogene, Src family tyrosine kinase)
- GPR183 (G protein-coupled receptor 183)
- HIVEP2 (HIVEP zinc finger 2)
- ICAM1 (intercellular adhesion molecule 1)
- IFNG (interferon gamma)
- IKZF2 (IKAROS family zinc finger 2)
- IL17A (interleukin 17A)
- IL2 (interleukin 2)
- IL5 (interleukin 5)
- MACF1 (microtubule actin crosslinking factor 1)
- MEF2C (myocyte enhancer factor 2C)
- NAALADL2 (N-acetylated alpha-linked acidic dipeptidase like 2)
- NCOR2 (nuclear receptor corepressor 2)
- NEDD9 (neural precursor cell expressed, developmentally down-regulated 9)
- NFKB1 (nuclear factor kappa B subunit 1)
- PHF19 (PHD finger protein 19)
- PIAS1 (protein inhibitor of activated STAT 1)
- PIP4K2A (phosphatidylinositol-5-phosphate 4-kinase type 2 alpha)
- PTK2B (protein tyrosine kinase 2 beta)
- RGS3 (regulator of G protein signaling 3)
- SMARCA2 (SWI/SNF related BAF chromatin remodeling complex subunit ATPase 2)
- SP100 (SP100 nuclear body protein)
- STK38L (serine/threonine kinase 38 like)
- TCF4 (transcription factor 4)
- TMEM131L (transmembrane 131 like)
- TNFAIP3 (TNF alpha induced protein 3)
- UBR5 (ubiquitin protein ligase E3 component n-recognin 5)
